POZ domain binding
Sus scrofa, Gene Ontology annotations

Binding to a POZ (poxvirus and zinc finger) domain of a protein, a protein-protein interaction domain found in many transcription factors.

Identifier: GO:0031208
Synonyms: broad-complex, tramtrack, and bric-a-brac domain binding; BTB domain
Parent terms: is a protein domain specific binding
Aspect: molecular function
Evidence codes: IEA electronic annotation

Genes annotated directly: enables, IEA (4):
- ATXN1 (ataxin 1)
- ATXN1L (ataxin 1 like)
- CUL3 (cullin 3)
- ZBTB21 (zinc finger and BTB domain containing 21)
